aldehyde-lyase activity
Mus musculus, Gene Ontology annotations

Catalysis of the cleavage of a C-C bond in a molecule containing a hydroxyl group and a carbonyl group to form two smaller molecules, each being an aldehyde or a ketone.

Identifier: GO:0016832
Parent terms: is a carbon-carbon lyase activity
Child terms with annotated genes: deoxyribose-phosphate aldolase activity (1); fructose-bisphosphate aldolase activity (4); threonine aldolase activity (2); sphinganine-1-phosphate aldolase activity (1); phenylserine aldolase activity (1); fructose-1-phosphate aldolase activity (1); fructose 6-phosphate aldolase activity (1); 2-hydroxyacyl-CoA lyase activity (1); hydroxytrimethyllysine aldolase activity (2)
Aspect: molecular function
Evidence codes: ISO sequence orthology

Genes annotated directly (1):
- Shmt1 (serine hydroxymethyltransferase 1 (soluble)): enables, ISO

Further genes annotated to more specific terms (9):
- Shmt2 (serine hydroxymethyltransferase 2 (mitochondrial))
- Aldoa (aldolase A, fructose-bisphosphate)
- Dcph1 (damage control phosphatase 1)
- Aldoart2 (aldolase 1 A, retrogene 2)
- Aldoc (aldolase C, fructose-bisphosphate)
- Hacl1 (2-hydroxyacyl-CoA lyase 1)
- Dera (deoxyribose-phosphate aldolase)
- Aldob (aldolase B, fructose-bisphosphate)
- Sgpl1 (sphingosine phosphate lyase 1)
